# liver cancer

Organism: Homo sapiens
Source: Harmonizome dataset GAD Gene-Disease Associations
Set type: disease
Association: gene-disease associations curated from genetic association studies
Measurement: genetic association by data aggregation from genome-wide association and other genetic association studies

A gastrointestinal system cancer that is located_in the liver. (Human Disease Ontology, DOID_3571)

Genes (33):
ADH1C, CCND1, COMT, CYP17A1, CYP1A1, CYP1A2, CYP2A6, CYP2C19, CYP2D6, EPHX1, ERCC2, GSTM1, GSTT1, HFE, IFNG, IL10, IL12A, IL18, IL1B, IL1RN, MLH1, MPO, NAT2, TNF, TP53,
UGT1A10, UGT1A3, UGT1A4, UGT1A7, UGT1A8, UGT1A9, UGT2B15, XRCC1
